Organism: Homo sapiens
Source: CellMarker 2.0
Tissue: Pancreas
Condition: Pancreatic Cancer

Marker genes (5):
- CD33 (CD33 molecule): review (PMID 33653818)
- CD14 (CD14 molecule): review (PMID 33653818)
- HLA-DR: review (PMID 33653818)
- FUT4 (fucosyltransferase 4): reported as CD15; review (PMID 33653818)
- ARG1 (arginase 1): review (PMID 33653818)

Cell type: Myeloid cell, Pancreas, Pancreatic Cancer
Cell Ontology: CL:0000763
Papers: Refining the Molecular Framework for Pancreatic Cancer with Single-cell and Spatial Technologies. Clinical cancer research : an official journal of the American Association for 2021 (PMID 33653818)
